Organism: Aspergillus nidulans FGSC A4
Source: Gene Ontology annotations
Aspect: molecular function
Evidence codes: IBA biological aspect of ancestor; IEA electronic annotation

Genes annotated directly (1):
- ANIA_01932: enables, IBA; IEA

GO term: peptide-methionine (R)-S-oxide reductase activity
Catalysis of the reaction: L-methionyl-[protein] + [thioredoxin]-disulfide + H2O = L-methionyl-(R)-S-oxide-[protein] + [thioredoxin]-dithiol.
Identifier: GO:0033743
Synonyms: protein-methionine-R-oxide reductase activity
Parent terms: is a oxidoreductase activity, acting on a sulfur group of donors, disulfide as acceptor; is a catalytic activity, acting on a protein
